Transcription-Coupled Nucleotide Excision Repair (TC-NER)
Homo sapiens, Harmonizome dataset Reactome Pathways 2024

Link: https://reactome.org/PathwayBrowser/#/R-HSA-6781827
Set type: pathway
Association: protein-pathway associations from curated pathways
Measurement: association by literature curation

Genes (76):
AQR, CCNH, CDK7, COPS2, COPS3, COPS4, COPS5, COPS6, COPS7A, COPS7B, COPS8, CUL4A, CUL4B, DDB1, ELL, ERCC1, ERCC2, ERCC3, ERCC4, ERCC5, ERCC6, ERCC8, GPS1, GTF2H1, GTF2H2,
GTF2H3, GTF2H4, GTF2H5, ISY1, LIG1, LIG3, MNAT1, PCNA, POLD1, POLD2, POLD3, POLD4, POLE, POLE2, POLE3, POLE4, POLK, POLR2A, POLR2B, POLR2C, POLR2D, POLR2E, POLR2F, POLR2G, POLR2H,
POLR2I, POLR2J, POLR2K, POLR2L, PPIE, PRPF19, RBX1, RFC1, RFC2, RFC3, RFC4, RFC5, RPA1, RPA2, RPA3, RPS27A, TCEA1, UBA52, UBB, UBC, USP7, UVSSA, XAB2, XPA, XRCC1,
ZNF830
